# myofibril assembly

Organism: Homo sapiens
Source: Harmonizome dataset GO Biological Process Annotations 2025
Set type: biological process
Association: gene-biological process associations from curated gene annotations
Measurement: association by literature curation

Formation of myofibrils, the repeating units of striated muscle. (Gene Ontology, GO_0030239)

Genes (52):
MYBPC3, FMNL3, TNNT3, ANKRD1, MYOZ2, WDR1, CASQ1, LMOD3, OBSCN, OBSL1, MYOM2, MYPN, PGM5, CSRP3, MYL9, MYBPH, FLNC, MYH6, FLII, ADPRHL1, PDGFRA, TTR, TPM1, CSRP2, MYOZ1,
MYOM1, SIX4, TCAP, MYH3, MYBPC2, ACTC1, TNNT2, ACTN2, SYNPO2L, LMOD2, MYL2, BMP10, TMOD1, MYOM3, TMOD2, TNNT1, CAPN3, MYBPC1, TMOD4, TMOD3, KRT19, MYLK3, LMOD1, PDGFRB, CFLAR,
KLHL41, CSRP1

Link: http://amigo.geneontology.org/amigo/term/GO:0030239
